# Yaba-like disease virus 34L protein (gene: 34L)

Organism: Homo sapiens
Source: Enrichr library Virus-Host PPI P-HIPSTer 2020
Set type: human proteins that interact, or are predicted to interact, with a virus or viral protein
Resource: http://phipster.org/

Genes (76):
- APP (amyloid beta precursor protein)
- ARRB2 (arrestin beta 2)
- BAG3 (BAG cochaperone 3)
- BRCA1 (BRCA1 DNA repair associated)
- CAND1 (cullin associated and neddylation dissociated 1)
- CD8A (CD8 subunit alpha)
- CDK2 (cyclin dependent kinase 2)
- COPS7B (COP9 signalosome subunit 7B)
- CSNK2A1 (casein kinase 2 alpha 1)
- CUL1 (cullin 1)
- CUL2 (cullin 2)
- CUL3 (cullin 3)
- CUL4A (cullin 4A)
- DCUN1D1 (defective in cullin neddylation 1 domain containing 1)
- DCUN1D2 (defective in cullin neddylation 1 domain containing 2)
- DCUN1D4 (defective in cullin neddylation 1 domain containing 4)
- DFFA (DNA fragmentation factor subunit alpha)
- DHX9 (DExH-box helicase 9)
- E2F1 (E2F transcription factor 1)
- E2F3 (E2F transcription factor 3)
- E2F4 (E2F transcription factor 4)
- E2F5 (E2F transcription factor 5)
- EGFR (epidermal growth factor receptor)
- ELAVL1 (ELAV like RNA binding protein 1)
- ENAH (ENAH actin regulator)
- ENO1 (enolase 1)
- EP300 (EP300 lysine acetyltransferase)
- EZR (ezrin)
- FASLG (Fas ligand)
- FN1 (fibronectin 1)
- GRB2 (growth factor receptor bound protein 2)
- GSK3B (glycogen synthase kinase 3 beta)
- GTF3C1 (general transcription factor IIIC subunit 1)
- H1-2 (H1.2 linker histone, cluster member)
- HSP90AA1 (heat shock protein 90 alpha family class A member 1)
- HSP90AB1 (heat shock protein 90 alpha family class B member 1)
- HSPA4 (heat shock protein family A (Hsp70) member 4)
- HSPA5 (heat shock protein family A (Hsp70) member 5)
- HSPA8 (heat shock protein family A (Hsp70) member 8)
- ILF3 (interleukin enhancer binding factor 3)
- MSN (moesin)
- NPM1 (nucleophosmin 1)
- PRKRA (protein activator of interferon induced protein kinase EIF2AK2)
- PSMD4 (proteasome 26S subunit ubiquitin receptor, non-ATPase 4)
- RAD21 (RAD21 cohesin complex component)
- RAD23B (RAD23 nucleotide excision repair protein B)
- RBX1 (ring-box 1)
- RIOK2 (RIO kinase 2)
- RNPS1 (RNA binding protein with serine rich domain 1)
- RPS18 (ribosomal protein S18)
- RPS3 (ribosomal protein S3)
- RPS5 (ribosomal protein S5)
- SP1 (Sp1 transcription factor)
- SQSTM1 (sequestosome 1)
- SRC (SRC proto-oncogene, non-receptor tyrosine kinase)
- SRPK2 (SRSF protein kinase 2)
- STAT1 (signal transducer and activator of transcription 1)
- STAT3 (signal transducer and activator of transcription 3)
- STAU1 (staufen double-stranded RNA binding protein 1)
- STAU2 (staufen double-stranded RNA binding protein 2)
- SUMO1 (small ubiquitin like modifier 1)
- SUMO2 (small ubiquitin like modifier 2)
- TARS1 (threonyl-tRNA synthetase 1)
- TBP (TATA-box binding protein)
- TP53 (tumor protein p53)
- TUBA1A (tubulin alpha 1a)
- TUBA1C (tubulin alpha 1c)
- TUBA4A (tubulin alpha 4a)
- TUBB (tubulin beta class I)
- UBC (ubiquitin C)
- UBD (ubiquitin like modifier D)
- UBE2I (ubiquitin conjugating enzyme E2 I)
- VARS1 (valyl-tRNA synthetase 1)
- VCAM1 (vascular cell adhesion molecule 1)
- VCP (valosin containing protein)
- YY1 (YY1 transcription factor)
